Organism: Danio rerio
Source: FishEnrichr library WikiPathways 2018
Set type: genes taking part in a curated pathway

Genes (44):
adamts1, adamts5, bmp6, bmp7b, bmpr1aa, cab39, cdkn1ca, chst11, col10a1a, col2a1a, ctsla, ddr2a, enpp1, fgf2, fgfr1a, fgfr3, frzb, ghra, gli3, hdac4, hmgcs1, ift88, igf1, kif3a, mef2cb,
mgp, mmp13b, mmp9, nkx3-2, prkacaa, pth1r, pthlha, runx2a, runx3, scin, slc38a2, sox5, sox6, sox9a, stat1a, tgfb1a, tgfb2, tgfbi, vegfab

Gene set: Endochondral Ossification WP1383
